Cell type: Migrating cancer stem cell, Liver, Colorectal Cancer
Species: Homo sapiens
Database: CellMarker 2.0
Papers: Isolation and phenotypic characterization of colorectal cancer stem cells with organ-specific metastatic potential. Gastroenterology 2013 (PMID 23747337)
Tissue: Liver
Condition: Colorectal Cancer

Marker genes (2):
- CDCP1 (CUB domain containing protein 1): experiment (PMID 23747337)
- MPL (MPL proto-oncogene, thrombopoietin receptor): reported as CD110; experiment (PMID 23747337)
